Joubert syndrome 7
Mus musculus, Alliance of Genome Resources disease annotations

A Joubert syndrome that has material basis in mutation in the RPGRIP1L gene on chromosome 16q12.2.

Identifier: DOID:0111002
Synonyms: JBTS7
Parent terms: is a Joubert syndrome; is a intellectual disability; is a ocular motility disease; is a cystic kidney disease; is a Ataxia
Evidence codes: IEA electronic annotation; TAS traceable author statement

Associated genes (1):
- Rpgrip1l (Rpgrip1-like): implicated, TAS (Rpgrip1l<tm1Urt>) PMID:17558409 | implicated via orthology, IEA based on RPGRIP1L (Hsa)
